Relations of Homo sapiens ADPRHL1 in MSigDB transcription factor motif sets, through Pathway Commons

ADPRHL1 has its expression controlled by MECOM; MYC; MYCN; TEAD1.